# randall's plaque

Organism: Homo sapiens
Source: Enrichr library Enrichr Users Contributed Lists 2020
Set type: gene lists contributed by users
Resource: https://maayanlab.cloud/Enrichr

Genes (156):
USP17L19, TRIM77, MMP1, TRIM64, RTBDN, DMBT1, USP17L18, OR10P1, MAGEA1, HSFY2, MAGEA10, MAGEA3, MAGEC2, USP17L12, MAGEA9, USP17L1, FRG2, KIR3DS1, USP17L24, PDX1, USP17L30, RBMY1A1, ITIH6, CACNG2, KRT6B,
TRIM49D1, TRIM51G, MS4A14, USP17L27, OR7A10, OR5I1, OR4C45, OR2L3, MOBP, CYP2C9, USP17L26, USP17L21, CDSN, OR1S2, OR1S1, OR7A17, USP17L6P, TXNDC8, RPH3A, TRIM51, AIF1, OR51F1, KIR2DS1, SLC7A14, CEACAM21,
USP17L2, FRG2B, USP17L17, USP17L15, RBMY1E, DEFB129, TRIM49C, OR6N2, SSX7, KIR3DL2, SKA3, KIR2DL1, KIR2DL2, KRT6A, RBMY1B, USP17L22, FCAMR, MAGEA2B, KIR2DL5A, USP17L13, CACNG3, TBX5, TRIM43B, USP17L20, KIR2DS2,
KIR3DL3, MUC4, SSX6P, SSX9P, RBMY1C, KIR3DL1, USP17L7, CRP, MAGEA4, OR2L8, KIR2DL4, OR1D5, SSX2, OR4D10, TRIM49, KIR2DS4, KCNJ10, KIR2DS3, HRG, OR2L5, TRIM64B, TRIM49D2, GK2, SSX4, DNAH8,
USP17L3, KRTAP4-11, RBMY1F, SSX3, CYP2C19, USP17L4, KIR2DL5B, FRG2C, TECTB, RBMY1D, MAGEA11, OR1D2, MAGEA8, PCDH11Y, PDILT, SSX5, SSX1, USP17L28, OR1D4, USP17L25, USP17L5, MUC5AC, MAGEA9B, PDHA2, RBMY1J,
SSX8P, KIR2DL3, TCHHL1, PAQR9, CYP2C18, USP17L8, KIR2DP1, GNG13, SACK1C, SSX4B, USP17L29, USP17L10, TRIM49B, LGSN, USP17L11, MAGEA12, TRIM43, NLRP9, TREML1, WNT1, TRIM64C, OR2L2, PCDH11X, SSX2B, KIR3DP1,
KIR2DS5, MAGEA6, HSFY1, MAGEA2, DPPA4, KRT6C
